Organism: Homo sapiens
Source: Harmonizome dataset DisGeNET Gene-Disease Associations
Set type: disease
Association: gene-disease associations curated from genetic association studies
Measurement: genetic association by data aggregation from genome-wide association and other genetic association studies

Genes (12):
FDFT1, HMGCR, IL1A, IL1B, IL1RN, MEFV, MVK, NLRP3, NOD2, SAA1, TNF, TNFRSF1A

Gene list: Hyperimmunoglobulinemia D
Link: https://www.disgenet.org/browser/0/1/0/C0398691
